Organism: Candida tropicalis MYA-3404
Source: Gene Ontology annotations
Aspect: biological process
Evidence codes: IEA electronic annotation

Genes annotated directly (1):
- CTRG_01733 (uncharacterized protein): acts upstream of or within, IEA

GO term: ketone body catabolic process
The chemical reactions and pathways resulting in the breakdown of ketone bodies, any one of the three substances: acetoacetate, D-3-hydroxybutyrate (beta-hydroxybutyrate) or acetone. Ketone bodies can be used as an energy source as an alternative to glucose. Utilization of ketone bodies in peripheral tissues involves conversion of acetoacetate to acetoacetyl-CoA, which is then converted to two molecules of acetyl-CoA.
Identifier: GO:0046952
Synonyms: ketolysis; ketone body breakdown; ketone body catabolism; ketone body degradation; utilization of ketone bodies
Parent terms: is a small molecule catabolic process; is a fatty acid derivative catabolic process
